GO term: transferase activity, transferring one-carbon groups
Species: Candida albicans SC5314
Database: Gene Ontology annotations
Description: Catalysis of the transfer of a one-carbon group from one compound (donor) to another (acceptor).
Identifier: GO:0016741
Parent terms: is a transferase activity
Child terms with annotated genes: methyltransferase activity (84); hydroxymethyl-, formyl- and related transferase activity (7); carboxyl- or carbamoyltransferase activity (2)
Aspect: molecular function
Evidence codes: IEA electronic annotation

Genes annotated directly (1):
- CDC21 (thymidylate synthase): enables, IEA

Further genes annotated to more specific terms (92):
- CAALFM_C110310WA (uncharacterized protein)
- CAALFM_CR06100CA (uncharacterized protein)
- GCV1 (glycine decarboxylase subunit T)
- CAALFM_C104530CA (tRNA (uracil) methyltransferase)
- CAALFM_CR09310WA (protein-lysine N-methyltransferase)
- SET1 (histone methyltransferase)
- COQ3 (hexaprenyldihydroxybenzoate methyltransferase)
- ARG3 (ornithine carbamoyltransferase)
- CAALFM_C403730CA (tRNA (guanine) methyltransferase)
- DIM1 (putative dimethyladenosine transferase)
- HMT1 (protein-arginine omega-N methyltransferase)
- CAALFM_C202960CA (S-adenosylmethionine-dependent methyltransferase)
- ERG6 (sterol 24-C-methyltransferase)
- SET5
- TRM2 (Trm2p)
- COQ5 (2-hexaprenyl-6-methoxy-1,4-benzoquinone methyltransferase)
- CAALFM_C207360WA (RNA methyltransferase)
- CAALFM_CR04150WA (S-adenosylmethionine-dependent methyltransferase)
- CAALFM_C203130WA (protein-arginine N-methyltransferase)
- CAALFM_CR07200WA (uncharacterized protein)
- CAALFM_C404500CA (protein-lysine N-methyltransferase)
- CAALFM_C205080CA (25S rRNA (adenine2142-N1)-methyltransferase)
- CAALFM_C601130WA (uncharacterized protein)
- CAALFM_C206480WA (tRNA (guanine(9)-N(1))-methyltransferase)
- CAALFM_C204820WA (uncharacterized protein)
- CAALFM_CR04170WA (rRNA (cytosine-C5-)-methyltransferase)
- CAALFM_CR08940WA (tRNA 1-methyladenosine methyltransferase subunit)
- ABP140 (Abp140p)
- SHM1 (glycine hydroxymethyltransferase)
- CAALFM_CR04300WA (tRNA (cytosine-5-)-methyltransferase)
- CAALFM_C200620CA (protein-lysine N-methyltransferase)
- BUD23 (18S rRNA (guanine1575-N7)-methyltransferase)
- SHM2 (glycine hydroxymethyltransferase)
- ADE17 (bifunctional phosphoribosylaminoimidazolecarboxamide formyltransferase/IMP cyclohydrolase)
- CAALFM_CR03760WA (S-adenosylmethionine-dependent methyltransferase)
- SPB1 (27S pre-rRNA (guanosine2922-2'-O)-methyltransferase)
- CAALFM_CR08170CA (leucine carboxy methyltransferase)
- ADAEC (Adaecp)
- DOT1 (histone methyltransferase)
- TRM9 (tRNA (carboxymethyluridine(34)-5-O)-methyltransferase)
- CAALFM_C305140CA (tRNA (guanine-N2-)-methyltransferase)
- CRG1 (Crg1p)
- MET6 (5-methyltetrahydropteroyltriglutamate-homocysteine S-methyltransferase)
- CAALFM_C109570WA (uncharacterized protein)
- RRP8 (25S rRNA (adenine645-N1)-methyltransferase)
- NEP1 (18S rRNA pseudouridine methyltransferase)
- RMS1 (ribosomal lysine N-methyltransferase)
- CAALFM_C201650WA (mRNA (N6-adenosine)-methyltransferase)
- CAALFM_CR03660CA (uncharacterized protein)
- ABD1 (mRNA (guanine-N7)-methyltransferase)
- CAALFM_C307400WA (tRNA methyltransferase)
- CAALFM_CR10260WA (21S rRNA (uridine2791-2'-O) methyltransferase)
- CAALFM_C105830WA (uncharacterized protein)
- CHO2 (phosphatidylethanolamine N-methyltransferase)
- CAALFM_C208950WA (uncharacterized protein)
- SET2 (histone methyltransferase)
- CAALFM_C602250WA (uncharacterized protein)
- CAALFM_CR02030CA (rRNA (cytosine-C5-)-methyltransferase)
- CAALFM_C704280CA (uncharacterized protein)
- CAALFM_C100510WA (3-methyl-2-oxobutanoate hydroxymethyltransferase)
- RMT2 (protein-arginine N5-methyltransferase)
- CAALFM_CR08040WA (S-adenosylmethionine-dependent methyltransferase)
- MET1 (uroporphyrinogen-III C-methyltransferase)
- CAALFM_CR00670CA (tRNA:m4X modification enzyme)
- RSM22 (mitochondrial 37S ribosomal protein RSM22)
- CAALFM_C403830WA (tRNA (guanosine(18)-2'-O)-methyltransferase)
- CAALFM_C101150CA (tRNA methyltransferase)
- CAALFM_C114160WA (protein-lysine N-methyltransferase)
- CAALFM_C601120CA (protein-S-isoprenylcysteine carboxyl O-methyltransferase)
- TRM12 (Trm12p)
- CAALFM_C700490CA (N-terminal protein methyltransferase)
- TRM1 (tRNA (guanine26-N2)-dimethyltransferase)
- CAALFM_C104910CA (uncharacterized protein)
- CAALFM_C404810CA (tRNA (guanine46-N7)-methyltransferase)
- CAALFM_C205520WA (uncharacterized protein)
- CAALFM_CR10000CA (uncharacterized protein)
- OPI3 (bifunctional phosphatidyl-N-methylethanolamine N-methyltransferase/phosphatidyl-N-dimethylethanolamine N-methyltransferase)
- SET6 (Set6p)
- CAALFM_C109520CA (uncharacterized protein)
- CTM1 (cytochrome c lysine N-methyltransferase)
- CAALFM_CR03160WA (tRNA methyltransferase)
- FMT1 (methionyl-tRNA formyltransferase)
- CAALFM_C305860CA (25S rRNA (uracil2634-N3)-methyltransferase)
- CAALFM_C403780CA (putative RNA methyltransferase)
- URA2 (bifunctional carbamoylphosphate synthetase/aspartate transcarbamylase)
- MTS1 (Mts1p)
- NOP1 (rRNA methyltransferase)
- CAALFM_C202360CA (S-adenosylmethionine-dependent methyltransferase)
- ADE8 (phosphoribosylglycinamide formyltransferase)
- CAALFM_C505150CA (protein-lysine N-methyltransferase)
- CAALFM_C303310CA (S-adenosylmethionine-dependent methyltransferase)
- DPH5 (Diphthine methyl ester synthase 2)
